layer 1 of AOD cortex
Mus musculus, Enrichr library Allen Brain Atlas

Set type: genes expressed above or below the brain average in a brain structure
Resource: http://www.brain-map.org/

Up-regulated or higher (301):
Bub1b, Arsi, Glod5, Cd300ld, Nr2e1, Rsbn1l, Nhlrc2, Ca3, Lipt1, Lyzl1, Msln, Ybey, Slc13a2, Prom1, Tmem54, Psma8, Klhl31, Pcdhb5, Bpifa2, TAS2R10, Tmem52, Cytip, Bhmt2, Bpifb6, Kank3,
Arhgef16, Noxa1, Kif18b, Ncapg2, Slmap, Rbm11, Crx, Psapl1, Pglyrp3, Bcl2a1a, Slco4c1, Rhag, Calcrl, Mtr, Ugt2a1, Tmprss15, Tbc1d21, Ntsr2, Uxt, Zfp82, C9ORF171, Rapsn, Tatdn3, Lypd5, Il1f10,
Bpifb4, Ascc3, Fzd10, OR7C1, Il1rn, Akap7, Ms4a13, Prdm1, Siglec1, Gprc5a, OR8H1, Ptger2, C1ORF162, CYP2C9, LOC730159, Crybb3, Neurog3, Laptm5, Myot, Agbl2, Zfp511, C1ORF52, Zp3, Ovch2, Zscan21,
Dnajb9, Mctp1, Kiss1, C9ORF116, Vgll2, Nr0b2, Pbk, Mall, Aurkc, Mtap, Ints2, Sap18, Fgfrl1, Gata1, Il20rb, Kank1, Lmln, Sox11, Rab44, Cd300c, Pemt, C1ORF185, Ugt3a1, Or52b2, Agbl3,
Cpa4, Ankrd1, Slc6a19, Ppara, Serpinb13, Acvr2b, Prss37, F2rl2, Epcam, Plin1, Ripk4, Snai3, Nphp1, Cpb2, Dynlt4, Otx1, Ube2e1, Colec10, Entpd8, Fgf4, Alas2, Dpys, Cngb3, Ghrl, Abcb11,
Kdelr2, Mdh1b, Pnma5, Shc4, Asb7, Lrp5, Adck1, Crb1, Fabp4, E4f1, Dll1, ZNF595, Chic2, Magohb, Ankrd60, Itln1, Tgm6, Lrfn3, Hexd, Smyd1, Cpsf4l, Gpr62, Tfpi2, OR1L6, Mettl27,
Pla2g4c, Cradd, Cnga1, ZNF43, Or2v2, Lrr1, Upf3b, Gabrr1, Trem1, Hnf4g, LTO1, Cr2, Slc22a14, S100g, Tmem40, Prim1, Sox17, Snapc5, Cidea, Tlx2, Rac2, Gen1, Senp8, Gatc, Bend7,
Dpep2, Prrt4, Zfp524, Tnfsf13, Cdh16, Chsy1, Trim40, B4galt4, C10ORF128, C1d, Hnf1a, Pot1a, Pdia2, Tpmt, Mycbp, Sema4d, Gpr65, Ikzf4, Neu4, Foxa3, Efna4, Slc35f2, Ptprh, Fgf23, Slc16a5,
Srd5a1, Kcnj2, Marveld2, Il1a, Ehf, Tlr2, Slc12a1, Clec1a, Gpr19, Polr1h, Cpa5, Myom1, Tm7sf3, Clec7a, Ripk2, Igsf1, Gng4, C1ORF146, Cercam, Lcn6, Erich1, Dnajc5g, Dtymk, Kif26a, Ciao2a,
Pgap1, Nhlh1, Snapc2, Casp4, Dpp4, Serpinb2, Atm, Zbtb39, Golga4, Cd300lb, Cd300lf, Cacna2d4, Or10a2, Dntt, Or56a3, Galnt5, Six5, Nhlrc3, Plac8l1, Prr15l, Spata22, Bpi, Hcrtr2, C1qtnf6, Rps27l,
Tdrd6, C9ORF43, Ints3, Rorc, Myo1g, Htr7, Emp1, Nlrp9b, Ap1m2, Lcn2, Chrna10, Cwh43, Spag11b, Ggcx, Cox15, Selp, Llph, Clnk, Tekt3, Ydjc, Btnl2, Il1rl2, Pcdha3, Pyy, Prps1l1,
Ggps1, Mst1, Zfyve21, Serpina5, Scaf11, Kel, Ces5a, Myocd, Nr5a1, Tshb, Neurod4, Gngt1, Dclre1c, Paox, Rgs18, Npc1l1, Neil2, Ankrd17, Dusp22, Chmp6, Trip13, Ccl5, Figla, Dedd, Gdf15,
Trpm1

Down-regulated or lower (300):
Gabrq, Itprid1, Rpp40, Pnpo, Ets1, Hoxd9, Cftr, Vat1l, Tiprl, Dsg3, Septin10, Limk1, Pou2af1, Cldn14, Asl, Slc29a1, Atp5mc3, Tat, As3mt, Stoml3, Ube2f, Prodh2, Pnma3, Stard9, Prss42,
Nup37, Ccdc34, Ndufv2, Cyp26b1, Rpl26, Adamts2, Znrf4, Entpd3, Rpl13a, C1ORF177, Dtx1, Rpa1, Ctsb, Ccdc68, Parn, Washc3, Hmx3, Mpnd, Ndufs8, Foxl1, Cript, Lat, Mcat, Btd, Folr1,
Trabd, Cpt1a, Grhpr, Ampd2, Engase, Etfa, Ankrd24, Impg1, Zfp521, Mrap2, Flnb, Nat8, Tm2d3, Tspan6, LOC100130301, C16ORF70, Map3k8, Cldn11, Ube2d2a, Inpp5f, Galm, Hcrtr1, Lrpprc, Arl6ip4, Agtr2,
Ppip5k2, Fbxw8, Npbwr1, Notch4, Ccdc137, Apcs, Blmh, Nrsn2, Grap, Il33, Col15a1, Rela, Irx2, Bmp15, Hes6, Alg2, Slc1a6, Ly75, Gpr108, Ifng, KIAA1751, Zbbx, Ret, Angptl6, Rps28,
Arhgef40, Nrbp1, Lysmd3, Phf20, Irx1, Mrpl22, Esrp2, Hes7, Wtip, Myo1c, Armc9, ZNF35, Slc4a2, Dgkq, Zdhhc20, Pnpla2, Ube2i, Pcdh7, Ntrk1, Fam76b, G6pc3, Yipf2, Trim28, Otx2, Cbfb,
Letmd1, Nxn, Ttll8, Mafk, Efemp2, Sncg, Rhod, Foxo4, Pnpla6, Timm17b, Gpr87, Anxa9, Dhrs13, Tppp3, Rcan3, Slc16a6, Ubr4, Clic6, Adcy7, Mif, Rbms3, Resp18, Stard10, Sdk1, Ostn,
Ciao1, Washc4, Rbpms2, Ankrd33, Ccnd3, Ephb4, Dennd2c, Atmin, Ywhaq, Osbpl9, Dcn, Tsc22d4, Tmbim4, Exosc4, Nudt12, Hcn2, Clcn5, Ttc21a, Aga, Mad2l1bp, Atp7b, Adpgk, Acsl1, Ptpn18, Nexn,
Ltbp3, Carmil3, Ndufa6, Ctps1, Taf13, Lhx1, Glrx5, Tnfsf14, Mitd1, Wfdc5, Prss58, Trmt112, Lrrc39, Rabl2, Dip2c, Cyp26a1, Irak3, Syce2, Or51d1, Slc27a2, Klhdc10, Zfp423, Ofd1, Chst3, Ankrd55,
Marchf2, Coq7, Foxb1, Rps8, Gnrhr, Rps24, Rchy1, Cbln1, Crlf2, Pdk3, B3galt5, Abat, Slc17a3, Endod1, Rhbdd1, Mtrr, Me1, Cd81, C12ORF66, Tekt4, Dhrs7c, Nop53, Nfkbie, Gnpat, Sfxn4,
Dynlt5, Lamtor2, Olfm4, Atp13a4, Pam16, Ldlr, Fbxl13, Eef2, Dnajb12, Tmprss4, Etfrf1, Zfp512, Rhoj, Nr2f6, Lrrcc1, Fam20b, C17ORF53, Rnf115, Angpt4, Itk, Odad1, Mrps35, Stat1, Cubn, Arap1,
C1qtnf5, Atp4a, Enpp5, A1bg, Fam149a, Caskin1, Rec8, Plaat3, St8sia4, Ikzf2, Aktip, Plxdc1, Cysltr1, Htr1b, Aifm2, Ndn, Olfml2b, Or5a1, Pik3c2b, Myl2, Snx31, Ucp3, Arl2, Qdpr, Cct8,
Bloc1s1, Pgpep1l, Mcrip2, Hpn, Atg10, Echs1, Orc3, Uspl1, Fnbp1, Slc43a1, Crebl2, Galr1, Ache, Sirt3, Rprd2, Cidec, Ppfibp2, Mtmr10, Taar9, Fdft1, Spata4, Ptx3, Kank4, Fnta, Agmat
